Disease: Alzheimer's disease 9
Species: Rattus norvegicus
Database: Alliance of Genome Resources disease annotations
Description: An Alzheimer's disease that has material basis in heterozygous mutation in the ABCA7 gene on chromosome 19p13.3.
Identifier: DOID:0111364
Synonyms: ABCA7-related condition; AD9; Alzheimer's disease 9, late onset; Alzheimer disease 9; Alzheimer disease 9, late-onset
Parent terms: is a autosomal dominant disease; is a Alzheimer's disease
Evidence codes: IEA electronic annotation

Associated genes (1):
- Abca7 (ATP binding cassette subfamily A member 7): implicated via orthology, IEA based on ABCA7 (Hsa)
